Set: Icterus
Species: Homo sapiens
Database: Enrichr library DisGeNET
Set type: genes associated with a disease
Resource: https://www.disgenet.org

Genes (153):
AGT, CXADR, TNPO3, MMEL1, ATP7A, CDIN1, ITGAM, PER3, GPI, NR1H4, ALDOB, HBB, OCLN, NR1I3, PTPN3, RAB27A, SERPINA1, HAP1, HESX1, COX4I2, CDKN2A, HSD3B7, PKLR, SLC26A4, CRYGEP,
NKX2-5, POU2AF1, DCDC2, GALE, SDF4, CPOX, ABCB4, ATP8B1, PAX8, PRF1, VIPAS39, SPTA1, PEX10, POU1F1, LBR, DUOXA2, TNFSF15, CRY1, BRCA2, ETFA, RRAS, PEX16, SPG7, HK1, SERPINA13P,
TSHB, IRF5, CXADRP1, PEX3, ABCB11, SLC4A1, BPGM, PRKAR1A, IER3IP1, UGT1A, PEX19, TP53, POU5F1, SLC5A5, PALLD, IYD, PEX6, SLC17A5, VPS33B, PROP1, ITGAL, PEX1, RHAG, CRY2, DGUOK,
CD14, IFNL3, PFKM, DUOX2, ANK1, ARR3, KRAS, PEX12, SPIB, LHX3, SEC23B, UBL4A, SPTB, ALDOA, FUT4, SLC2A1, ATP7B, IL12A, PEX14, AKR1D1, PEX11B, CRP, GALT, TRIM13, PEX2,
TG, SLC35A2, BRCA1, ETFDH, BCL2, LPL, SKIC3, TPI1, DHFR, MMS19, ABCC2, LHX4, TRMU, CRYGC, TFAM, PVALB, ETFB, ABCD3, TPO, NT5C2, CPLANE1, SLC22A3, PC, SLCO1B3, CAT,
ICAM1, GPT, BMAL1, TNF, G6PD, UGT1A1, SLCO1B1, CETN1, SMAD4, TSHR, THRB, PALB2, LYST, PEX13, SLC10A1, IL12RB1, KCNN4, GLRX5, CHAT, CLDN1, PEX5, PEX26, HNF1B, CASR, CYP7B1,
THRA, NFYA, STOM
